Organism: Drosophila melanogaster
Source: Gene Ontology annotations
Aspect: molecular function
Evidence codes: IEA electronic annotation; IPI physical interaction

Genes annotated directly (2):
- Myd88 (Myd88): enables, IEA
- Tl (Toll): enables, IPI with Myd88 PMID:11743586

GO term: TIR domain binding
Binding to a Toll-Interleukin receptor (TIR) domain of a protein. The TIR domain is an intracellular 200 residue domain that is found in the Toll protein, the interleukin-1 receptor (IL-1R), and MyD88; it contains three highly-conserved regions, and mediates protein-protein interactions between the Toll-like receptors (TLRs) and signal-transduction components.
Identifier: GO:0070976
Synonyms: Toll-Interleukin receptor domain binding
Parent terms: is a protein domain specific binding
